Compound: 2-Iodomelatonin
Species: Homo sapiens
Database: DSigDB
Evidence: PubChem bioassay activity

Targets (4):
- CYP1A2 (cytochrome P450 family 1 subfamily A member 2)
- CYP2C19 (cytochrome P450 family 2 subfamily C member 19): Potency 7.9433 uM
- CYP2D6 (cytochrome P450 family 2 subfamily D member 6 (gene/pseudogene)): Potency 0.5012 uM
- CYP3A4 (cytochrome P450 family 3 subfamily A member 4): Potency 15.8489 uM
